Organism: Mus musculus
Source: miEAA, TransmiR Transcription factors precursor

microRNAs (1):
mmu-mir-6236

microRNA set: Kdm2a
